# CD40 UPREGULATED BURKITT LYMPHOMA

Organism: Homo sapiens
Source: SignatureDB (Staudt laboratory)

Genes (100):
ADAM8, ARHGEF2, ARID5B, BATF, BCL2, BCL2A1, CAPG, CCL22, CCL3, CCL4, CCR7, CD40, CD44, CD58, CD74, CD83, CFLAR, CHD1, CR2, CXCR5, DDIT4, DUSP2, EHD1, ELL2, FDPSP2, GADD45B, GPR183, HLA-DMB, HLA-DPB1, HLA-DQA1, HLA-DQB1, HLA-DRB1, HLA-F, HTR3A, ICAM1, ICOSLG, IER3, IFI30, IGHG1, IL1B, IL24, IRF4, IRF5, IRF9, JUNB, KCNN4, KRT7, LAPTM5, LGALS1, LHFPL2, LITAF, LRRC28, LRRC32, LTA, LYN, MAP3K8, MAPKAPK2, MEF2C, MTMR4, MYB, NCF2, NCKAP1L, NEFM, NFKB2, NFKBIA, NFKBIE, PHACTR1, PIK3CD, PLEK, PLXNC1, PTK2B, PTP4A3, RAB27A, RAC2, RGS1, RNF115, RXRA, SH2B3, SLAMF1, SRGN, STAT1, STAT5A, STK10, SYNGR2, TAP1, ELOA, TCFL5, TMC6, TMSB4X, TNF, TNFAIP2, TNFAIP8, TNFSF9, TRAF1, TRIP10, TXNDC11, UNC119, VOPP1, ZEB1, ZFP36L1
